Relations of Homo sapiens LYPD1 in MSigDB transcription factor motif sets, through Pathway Commons

LYPD1 has its expression controlled by CEBPA; CEBPB; FOXF2; FOXJ1; FOXO4; LMO2; MAX; MEF2A; MYC; MYOD1; NF1; NFE2L1; NHLH1; PAX3; PAX4; PRRX2; SP1; STAT5A; TBP; TCF3; ZNF384.